Organism: Mus musculus
Source: miEAA, miRTarBase mature

microRNAs (4):
- mmu-miR-133a-3p
- mmu-miR-124-3p
- mmu-miR-155-5p
- mmu-miR-31-5p

microRNA set: Rhoa
